Organism: Homo sapiens
Source: Human Phenotype Ontology gene annotations

Genes with this phenotype in their diseases (19):
- POU4F1 (POU class 4 homeobox 1): Non-progressive cerebellar ataxia with intellectual disability (ORPHA:314647, very rare)
- VPS13A (vacuolar protein sorting 13 homolog A): Choreoacanthocytosis (ORPHA:2388, occasional)
- VPS51 (VPS51 subunit of GARP complex): pontocerebellar hypoplasia, type 13 (OMIM:618606, 1/1)
- WSB2 (WD repeat and SOCS box containing 2): Luo-Agrawal neurodevelopmental syndrome (OMIM:621552, 1/5)
- MTHFD1 (methylenetetrahydrofolate dehydrogenase, cyclohydrolase and formyltetrahydrofolate synthetase 1): combined immunodeficiency and megaloblastic anemia with or without hyperhomocysteinemia (OMIM:617780, 1/1)
- ATP1A3 (ATPase Na+/K+ transporting subunit alpha 3): developmental and epileptic encephalopathy 99 (OMIM:619606, 1/16)
- NDE1 (nudE neurodevelopment protein 1): Hydranencephaly (ORPHA:2177, frequent)
- EML1 (EMAP like 1): band heterotopia of brain (OMIM:600348, 1/3)
- TCF4 (transcription factor 4): Pitt-Hopkins syndrome (OMIM:610954, 3/5)
- SLC35A2 (solute carrier family 35 member A2): SLC35A2-CDG (ORPHA:356961, very rare)
- CAMTA1 (calmodulin binding transcription activator 1): Non-progressive cerebellar ataxia with intellectual disability (ORPHA:314647, very rare)
- STAMBP (STAM binding protein): microcephaly-capillary malformation syndrome (OMIM:614261, 6/7)
- BORCS5 (BLOC-1 related complex subunit 5): Infantile osteopetrosis with neuroaxonal dysplasia (ORPHA:85179, frequent)
- CARS2 (cysteinyl-tRNA synthetase 2, mitochondrial): Combined oxidative phosphorylation defect type 27 (ORPHA:477774, occasional)
- CLCN3 (Cl-/H+ antiporter 3): neurodevelopmental disorder with seizures and brain abnormalities (OMIM:619517, 2/2)
- GRIN1 (glutamate ionotropic receptor NMDA type subunit 1): Bilateral generalized polymicrogyria (ORPHA:208447, occasional)
- SCN1A (sodium voltage-gated channel alpha subunit 1): developmental and epileptic encephalopathy 6B (OMIM:619317, 5/9)
- MDGA2 (MAM domain containing glycosylphosphatidylinositol anchor 2): developmental and epileptic encephalopathy 122 (OMIM:621608, 6/7)
- TUBA1A (tubulin alpha 1a): Lissencephaly due to TUBA1A mutation (ORPHA:171680, occasional)

Phenotype: Hypoplastic hippocampus
Underdevelopment of the hippocampus.
Identifier: HP:0025517
Synonyms: Small hippocampus; Underdeveloped hippocampus
Parent terms: is a Abnormal hippocampus morphology
